hereditary ataxia
Homo sapiens, Alliance of Genome Resources disease annotations

A neurodegenerative disease that is characterized by slowly progressive incoordination of gait and often associated with poor coordination of hands, speech, and eye movements.

Identifier: DOID:0050951
Synonyms: hereditary ataxias
Parent terms: is a neurodegenerative disease; is a Ataxia
Child terms with annotated genes: cerebellar ataxia (178); spastic ataxia (11); X-linked hereditary ataxia (2); autosomal dominant sensory ataxia 1 (1); episodic ataxia (17)
Evidence codes: IEA electronic annotation

Associated genes (7):
- ATG5 (autophagy related 5): implicated via orthology, IEA based on Atg5 (Dme)
- CACNA1A (calcium voltage-gated channel subunit alpha1 A): implicated via orthology, IEA based on cac (Dme)
- PITRM1 (pitrilysin metallopeptidase 1): implicated via orthology, IEA based on CYM1 (Sce)
- CACNA1E (calcium voltage-gated channel subunit alpha1 E): implicated via orthology, IEA based on cac (Dme)
- SCYL1 (SCY1 like pseudokinase 1): implicated via orthology, IEA based on Scyl1 (Mmu)
- RNF170 (ring finger protein 170): implicated via orthology, IEA based on Rnf170 (Mmu)
- CACNA1B (calcium voltage-gated channel subunit alpha1 B): implicated via orthology, IEA based on cac (Dme)

Further genes annotated to more specific terms (191):
AARS1, AARS2, AFG3L2, AGTR1, ANKFY1, ANO10, APTX, ATCAY, ATG7, ATM, ATN1, ATP2B3, ATP8A2, ATR, ATXN1, ATXN10, ATXN1L, ATXN2, ATXN2L, ATXN3, ATXN3L, ATXN7, ATXN7L1, ATXN7L2, ATXN8,
ATXN8OS, BAK1, BAX, BEAN1, BECN1, BIK, BRF1, CA8, CACNA1G, CACNB4, CAMTA1, CAPRIN1, CCDC88C, CHP1, COA7, COQ4, COQ8A, COQ8B, CWF19L1, DAB1, DNAJC19, DNMT1, EEF2, ELOVL4, ELOVL5,
FAT2, FGF14, FMR1, FRMD4A, FXN, GDAP2, GEMIN5, GFPT1, GFPT2, GRID2, GRM1, HDAC4, HSPA2, HSPA8, IFNG, IFT140, IL2, IL6, ITM2B, ITPR1, ITPR2, ITPR3, KARS1, KCNA1, KCNA10,
KCNA2, KCNA3, KCNA4, KCNA5, KCNA6, KCNA7, KCNC3, KCND3, KIF1C, L2HGDH, MARS2, MME, MRE11, MSTO1, MT-ATP6, MT-ND1, MTPAP, NKX6-2, NOP56, NPTX1, PCNA, PDYN, PIK3R5, PLD3, PMPCA,
PNKP, PNPLA6, PNPLA7, PNPT1, POLG, POLR3B, PPP2R2A, PPP2R2B, PPP2R2C, PPP2R2D, PRDX3, PRKCG, PUM1, RAB3A, RERE, RFC1, RNF216, RNU12, RPGRIP1L, RUBCN, S100B, SACS, SAMD9L, SCN2A, SETX,
SIL1, SKOR2, SLC18A2, SLC1A1, SLC1A3, SLC1A4, SLC1A5, SLC1A6, SLC1A7, SLC9A1, SNX13, SNX14, SNX25, SPTB, SPTBN1, SPTBN2, SPTBN4, STUB1, SYNE1, SYT14, TARDBP, TBP, TBPL1, TBPL2, TDP1,
TDP2, TGM6, TH, THAP11, THG1L, TMEM240, TP53, TP63, TP73, TPP1, TRPC3, TTBK2, TTPA, TUBA4A, TUBB, TUBB1, TUBB2A, TUBB2B, TUBB3, TUBB4A, TUBB4B, TUBB6, TUBB8, TUBB8B, TWNK,
UBA5, UFM1, VAMP1, VLDLR, VPS11, VPS13A, VPS13C, VPS13D, VPS41, VWA3B, WDR81, WWOX, XRCC1, ZFHX2, ZFHX3, ZFHX4
